Phenotype: protein secretion: abnormal
Species: Candida albicans SC5314
Database: Candida Genome Database phenotype annotations
Description: Transport of proteins out of the cell by fusion of a membrane-bounded vesicle containing the proteins by fusion of the vesicle with the plasma membrane.

Genes whose perturbation gives this phenotype (6):
- ARL1 (Arf family GTPase): null, homozygous diploid, classical genetics, unregulated secretion PMID:28192532
- SSO2 (syntaxin): repressible, heterozygous diploid, classical genetics, repressing conditions (doxycycline) PMID:24911595
- VPS51 (Vps51p): null, homozygous diploid, large-scale survey, Kex2 secreted to the medium PMID:24363364
- VPS15 (ubiquitin-binding serine/threonine protein kinase): null, homozygous diploid, large-scale survey, Kex2 secreted to the medium PMID:24363364
- SEC9 (Sec9p): repressible, heterozygous diploid, classical genetics, repressing conditions (doxycycline) PMID:24911595
- PEP12 (SNAP receptor): null, homozygous diploid, classical genetics, mutant shows increased extracellular proteolytic activity and no lipolytic activity PMID:20023068
